Organism: Mus musculus
Source: Mouse Genome Informatics, Mammalian Phenotype annotations of single-gene genotypes

Genes whose perturbation gives this phenotype (23):
- ba (bare): ba/ba
- Bda (bald arthritic): Bda/Bda
- cls: cls/cls
- Eda (ectodysplasin-A): Eda<Ta-35H>/Y; Eda<Ta-37H>/Y
- exf (exfoliative): exf/exf PMID:131843
- Foxn1 (forkhead box N1): Foxn1<nu-StL>/Foxn1<nu-StL> PMID:10878619; Foxn1<nu-Y>/Foxn1<nu-Y>; Foxn1<tm1Tbo>/Foxn1<tm1Tbo> PMID:8629026; 8 more
- Hoxc13 (homeobox C13): Hoxc13<N>/Hoxc13<N> PMID:7000960
- Hr (Hr, lysine demethylase and nuclear receptor corepressor): Hr<hr>/Hr<hr>; Hr<rh-Chr>/Hr<rh-Chr> PMID:9832318; Hr<rh-Y>/Hr<rh-Y> PMID:9832316; 8 more
- htd: htd/htd
- ita: ita/ita
- Mut1231: Mut1231/Mut1231<+>
- Ng (nackig): Ng/Ng PMID:686820
- Noa (Naruto Otsuka atrichia): Noa/Noa<+>
- Rgsc357: Rgsc357/Rgsc357<+>
- Rgsc745: Rgsc745/Rgsc745<+>
- Rgsc836: Rgsc836/Rgsc836<+>
- Rhbdf2 (rhomboid 5 homolog 2): Rhbdf2<Uncv>/Rhbdf2<Uncv> PMID:10425919
- sch (scant hair): sch/sch
- seb (seborrheic dermatitis): seb/seb PMID:2961926
- Sox18 (SRY (sex determining region Y)-box 18): Sox18<Ragl>/Sox18<Ragl> PMID:12748961; Sox18<Ra-J>/Sox18<Ra-J>
- Sp6 (trans-acting transcription factor 6): Sp6<tm1.1Ibmm>/Sp6<tm1.1Ibmm> PMID:18297738
- Ticrr (TOPBP1-interacting checkpoint and replication regulator): Ticrr<m1Anu>/Ticrr<m1Anu>
- Wc (waved coat): Wc/Wc<+>

Phenotype: hairless
having no hair at any time throughout lifespan, generally referring to primary genetic hairlessness
Identifier: MP:0003815
Synonyms: nude
Parent terms: is a abnormal hair growth
